Organism: Homo sapiens
Source: Alliance of Genome Resources disease annotations
Evidence codes: IAGP association of genotype and phenotype; IEA electronic annotation

Associated genes (1):
- PAK3 (p21 (RAC1) activated kinase 3): implicated, IAGP | implicated via orthology, IEA based on Pak3 (Mmu)

Disease: non-syndromic X-linked intellectual disability 30
A non-syndromic X-linked intellectual disability characterized by moderate to severe intellectual disability that has material basis in hemizygous mutation in the PAK3 gene on chromosome Xq23.
Identifier: DOID:0112051
Synonyms: INTELLECTUAL DISABILITY, X-LINKED 30; MRX30; MRX47; XLID30; X-linked intellectual developmental disorder 30; X-linked mental retardation 30
Parent terms: is a non-syndromic X-linked intellectual disability; is a X-linked recessive disease
